# Abnormal carotid artery morphology

Organism: Homo sapiens
Source: Human Phenotype Ontology gene annotations

Any structural abnormality of the carotid arteries, including the common carotid artery and its' arterial branches.

Genes with this phenotype in their diseases (43):
- ATP7A (ATPase copper transporting alpha): Menkes disease (ORPHA:565, frequent)
- BAZ1B (bromodomain adjacent to zinc finger domain 1B): Williams syndrome (ORPHA:904, occasional)
- BRCA1 (BRCA1 DNA repair associated): Fanconi anemia (ORPHA:84, occasional)
- BRCA2 (BRCA2 DNA repair associated): Fanconi anemia (ORPHA:84, occasional)
- BRIP1 (BRCA1 interacting DNA helicase 1): Fanconi anemia (ORPHA:84, occasional)
- BUD23 (BUD23 rRNA methyltransferase and ribosome maturation factor): Williams syndrome (ORPHA:904, occasional)
- CLIP2 (CAP-Gly domain containing linker protein 2): Williams syndrome (ORPHA:904, occasional)
- DNAJC30 (DnaJ heat shock protein family (Hsp40) member C30): Williams syndrome (ORPHA:904, occasional)
- EIF4H (eukaryotic translation initiation factor 4H): Williams syndrome (ORPHA:904, occasional)
- ELN (elastin): Williams syndrome (ORPHA:904, occasional)
- ERCC4 (ERCC excision repair 4, endonuclease catalytic subunit): Fanconi anemia (ORPHA:84, occasional)
- FAAP100 (FA core complex associated protein 100): Fanconi anemia (ORPHA:84, occasional)
- FANCA (FA complementation group A): Fanconi anemia (ORPHA:84, occasional)
- FANCB (FA complementation group B): Fanconi anemia (ORPHA:84, occasional)
- FANCC (FA complementation group C): Fanconi anemia (ORPHA:84, occasional)
- FANCD2 (FA complementation group D2): Fanconi anemia (ORPHA:84, occasional)
- FANCE (FA complementation group E): Fanconi anemia (ORPHA:84, occasional)
- FANCF (FA complementation group F): Fanconi anemia (ORPHA:84, occasional)
- FANCG (FA complementation group G): Fanconi anemia (ORPHA:84, occasional)
- FANCI (FA complementation group I): Fanconi anemia (ORPHA:84, occasional)
- FANCL (FA complementation group L): Fanconi anemia (ORPHA:84, occasional)
- FANCM (FA complementation group M): Fanconi anemia (ORPHA:84, occasional)
- FKBP6 (FKBP prolyl isomerase family member 6 (inactive)): Williams syndrome (ORPHA:904, occasional)
- GTF2I (general transcription factor IIi): Williams syndrome (ORPHA:904, occasional)
- GTF2IRD1 (GTF2I repeat domain containing 1): Williams syndrome (ORPHA:904, occasional)
- GTF2IRD2 (GTF2I repeat domain containing 2): Williams syndrome (ORPHA:904, occasional)
- LIMK1 (LIM domain kinase 1): Williams syndrome (ORPHA:904, occasional)
- MAD2L2 (mitotic arrest deficient 2 like 2): Fanconi anemia (ORPHA:84, occasional)
- METTL27 (methyltransferase like 27): Williams syndrome (ORPHA:904, occasional)
- NCF1 (neutrophil cytosolic factor 1): Williams syndrome (ORPHA:904, occasional)
- PALB2 (partner and localizer of BRCA2): Fanconi anemia (ORPHA:84, occasional)
- RAD51 (RAD51 recombinase): Fanconi anemia (ORPHA:84, occasional)
- RAD51C (RAD51 paralog C): Fanconi anemia (ORPHA:84, occasional)
- RFC2 (replication factor C subunit 2): Williams syndrome (ORPHA:904, occasional)
- RFWD3 (ring finger and WD repeat domain 3): Fanconi anemia (ORPHA:84, occasional)
- SLC2A10 (solute carrier family 2 member 10): Arterial tortuosity syndrome (ORPHA:3342, very frequent)
- SLX4 (SLX4 structure-specific endonuclease subunit): Fanconi anemia (ORPHA:84, occasional)
- STX1A (syntaxin 1A): Williams syndrome (ORPHA:904, occasional)
- TBL2 (transducin beta like 2): Williams syndrome (ORPHA:904, occasional)
- TMEM270 (transmembrane protein 270): Williams syndrome (ORPHA:904, occasional)
- UBE2T (ubiquitin conjugating enzyme E2 T): Fanconi anemia (ORPHA:84, occasional)
- VPS37D (VPS37D subunit of ESCRT-I): Williams syndrome (ORPHA:904, occasional)
- XRCC2 (X-ray repair cross complementing 2): Fanconi anemia (ORPHA:84, occasional)

Further genes annotated to more specific terms (49):
- ABCA1 (ATP binding cassette subfamily A member 1)
- ABCG5 (ATP binding cassette subfamily G member 5)
- ABCG8 (ATP binding cassette subfamily G member 8)
- ACTA2 (actin alpha 2, smooth muscle)
- ADA2 (adenosine deaminase 2)
- AEBP1 (AE binding protein 1)
- ANO1 (anoctamin 1)
- APOB (apolipoprotein B)
- COL3A1 (collagen type III alpha 1 chain)
- COL5A1 (collagen type V alpha 1 chain)
- DCDC2 (doublecortin domain containing 2)
- EFEMP2 (EGF-like fibulin extracellular matrix protein 2)
- EMILIN1 (elastin microfibril interfacer 1)
- FBN1 (fibrillin 1)
- FOXE3 (forkhead box E3)
- HEY2 (hes related family bHLH transcription factor with YRPW motif 2)
- HOXA1 (homeobox A1)
- HTRA1 (HtrA serine peptidase 1)
- IPO8 (importin 8)
- LDLR (low density lipoprotein receptor)
- LDLRAP1 (low density lipoprotein receptor adaptor protein 1)
- LMNA (lamin A/C)
- LMX1B (LIM homeobox transcription factor 1 beta)
- LOX (lysyl oxidase)
- MAT2A (methionine adenosyltransferase 2A)
- MFAP5 (microfibril associated protein 5)
- MYH11 (myosin heavy chain 11)
- MYLK (myosin light chain kinase)
- NDE1 (nudE neurodevelopment protein 1)
- NF1 (neurofibromin 1)
- PCGF2 (polycomb group ring finger 2)
- PCSK9 (proprotein convertase subtilisin/kexin type 9)
- PLXND1 (plexin D1)
- PRKG1 (protein kinase cGMP-dependent 1)
- SDHD (succinate dehydrogenase complex subunit D)
- SMAD2 (SMAD family member 2)
- SMAD3 (SMAD family member 3)
- SMAD4 (SMAD family member 4)
- SON (SON DNA and RNA binding protein)
- STAT1 (signal transducer and activator of transcription 1)
- TGFB2 (transforming growth factor beta 2)
- TGFB3 (transforming growth factor beta 3)
- TGFBR1 (transforming growth factor beta receptor 1)
- TGFBR2 (transforming growth factor beta receptor 2)
- THSD1 (thrombospondin type 1 domain containing 1)
- THSD4 (thrombospondin type 1 domain containing 4)
- TMEM67 (transmembrane protein 67)
- YY1AP1 (YY1 associated protein 1)
- ZMPSTE24 (zinc metallopeptidase STE24)

Identifier: HP:0005344
Synonyms: Abnormality of the carotid arteries
Parent terms: is a Abnormal systemic arterial morphology
Child terms with annotated genes: Carotid artery tortuosity (5); Carotid artery dissection (3); Carotid artery dilatation (24); Carotid artery occlusion (2); Carotid cavernous fistula (1); Carotid artery stenosis (7); Carotid paraganglioma (1); Abnormal common carotid artery morphology (3); Abnormal internal carotid artery morphology (11)
